Set: Secondary malignancy of lymph nodes
Species: Homo sapiens
Database: Enrichr library PheWeb 2019
Set type: genes mapped to variants associated with a trait
Resource: http://pheweb.sph.umich.edu/

Genes (14):
- DDX10 (DEAD-box helicase 10)
- TBC1D3F (TBC1 domain family member 3F)
- NDRG4 (NDRG family member 4)
- TSLIG1 (tRNA splicing ligase complex subunit 1)
- NHSL1 (NHS like 1)
- UGCG (UDP-glucose ceramide glucosyltransferase)
- RP11-706O15.1
- ADGRF5 (adhesion G protein-coupled receptor F5)
- ENSG00000180071
- HERC2 (HECT and RLD domain containing E3 ubiquitin protein ligase 2)
- LINC01549 (long independently transcribed non-coding RNA 1549)
- MEP1A (meprin A subunit alpha)
- RASSF5 (Ras association domain family member 5)
- CNTN6 (contactin 6)
